Aortic coarctation
Homo sapiens, Enrichr library Rare Diseases GeneRIF ARCHS4 Predictions

Set type: genes associated with a disease
Resource: https://www.ncbi.nlm.nih.gov/gene/about-generif

Genes (200):
COL18A1, ATRN, TOM1L2, HDLBP, DAPK3, COL5A2, DOCK6, UPF1, RP11-1212A22.1, ZSWIM8, TMEM63B, DVL3, DDX17, ARHGAP35, CNOT12, NUMA1, OGDH, SLC12A4, HSPB7, PTPRM, PRKACA, NCOR2, NOP9, SORBS3, PLXND1,
ZBTB47, MXRA7, MYH9, TMEM127, ATN1, PHRF1, PICALM, MAN2C1, ATP2A2, MIB2, FKBP10, KDM5C, SMTN, TAOK2, EMILIN1, RP11-958N24.1, SLC41A1, JCAD, PDGFRB, PPP1R12B, COL6A2, SIN3B, NFE2L1, ADD1, AKT1,
ADGRA2, NDST1, LRP10, NOTCH2, RAB11FIP5, EVC, TBC1D2B, ECE1, SRCAP, KANK2, MAVS, SAMD4A, SPEG, SBF1, DAB2IP, TNRC18, KIF13A, TRIP12, MYOZ2, LAMA4, UTRN, CRIM1, SDF4, FSTL1, MYL9,
POPDC2, NUCB1, ASXL1, WDTC1, SEPTIN9, SEC16A, LENG8, FURIN, NOMO1, EFEMP2, LAMA2, SUPT6H, AHNAK, ADCY6, POFUT2, LRP5, CTIF, UBR4, HDAC7, SNX33, ATP2B4, MYO1C, PBX2, PALM2AKAP2, H6PD,
CIC, NID1, COL16A1, SNRNP70, TRIM8, SLC38A10, TNS1, SKI, MYLK, MEGF8, FBRS, LTBP3, MLLT6, JPH2, PXDN, PDLIM5, MAST2, TIMP2, LAMB1, ERF, CHPF2, SH3PXD2A, TNS2, ZNF865, TLN1,
ACTN1, MGAT4B, EHBP1L1, MINK1, BCL9L, MAPKAPK2, MXRA8, TGFBR2, ATXN7L3, PLXNB2, CD151, ARHGEF12, BCAR1, TAGLN, PRR12, IGF2R, MACF1, LAMC1, ACIN1, SCARF2, TMEM259, TGOLN2, TSPAN9, CHD3, NFIC,
PGM5, EPAS1, SPTAN1, KHNYN, ZC3H7B, CICP14, HSPG2, MYO18A, INPPL1, RRBP1, LIMS2, RERE, MICAL2, COL5A1, LASP1, PTK7, PPP6R2, ARHGEF17, KIF1C, CDC42BPB, PKD1P1, WNK1, SPTBN1, ABL1, MFN2,
PLCG1, MPRIP, ANKRD52, ARHGEF11, COL4A2, SRRM2, SVIL, HEG1, ANKRD1, LRP1, MRC2, ATP8B2, LTBP2, PIEZO1, MOGS, SYNPO, LAMB2, PACS1, VPS13D, PPP1R12C, DNM2, GPC1, TRIO, MAP4, MXD4
